# spondyloepimetaphyseal dysplasia

Organism: Caenorhabditis elegans
Source: Alliance of Genome Resources disease annotations
Evidence codes: IEA electronic annotation

An osteochondrodysplasia that results in abnormalities of bone growth located in vertebral column, located in epiphysis, located in metaphysis.

Associated genes (7):
- crn-4 (3'-5' exonuclease crn-4): implicated via orthology, IEA based on ERI1 (Hsa)
- eri-1 (3'-5' exonuclease eri-1): implicated via orthology, IEA based on ERI1 (Hsa)
- mua-3 (Transmembrane cell adhesion receptor mua-3): implicated via orthology, IEA based on MATN3 (Hsa)
- odr-8 (Ufm1-specific protease): implicated via orthology, IEA based on UFSP2 (Hsa)
- psd-1 (Phosphatidylserine decarboxylase beta chain): implicated via orthology, IEA based on PISD (Hsa)
- rpl-13 (Large ribosomal subunit protein eL13): implicated via orthology, IEA based on RPL13 (Hsa), rpl13 (Dre)
- ufbp-1 (DDRGK domain-containing protein 1): implicated via orthology, IEA based on DDRGK1 (Hsa)

Further genes annotated to more specific terms (17):
- popl-1 (Ribonucleases P/MRP protein subunit popl-1)
- rab-8 (Ras-related protein Rab-8A)
- smrc-1 (SWI/SNF-related matrix-associated actin-dependent regulator of chromatin subfamily A-like protein 1 homolog)
- pps-1 (Sulfate adenylyltransferase)
- ocr-4 (Ion transport domain-containing protein)
- sqv-2 (Beta-1,3-galactosyltransferase sqv-2)
- nac-1 (Sodium-dependent low-affinity dicarboxylate transporter 1)
- zmp-6 (Peptidase metallopeptidase domain-containing protein)
- ddr-2 (Discoidin domain-containing receptor tyrosine kinase B)
- Y56A3A.22 (DUF1279 domain-containing protein)
- rab-10 (Ras-related protein Rab-10)
- osm-9 (Ion transport domain-containing protein)
- zmp-5 (Peptidase metallopeptidase domain-containing protein)
- C47D12.2 (Dymeclin)
- nac-3 (Sodium-dependent high-affinity dicarboxylate transporter 3)
- sec-15 (Exocyst complex component 6)
- rab-33 (Ras-related protein Rab-33)

Identifier: DOID:0080027
Synonyms: SPONDYLO-EPI-(META)-PHYSEAL DYSPLASIA
Parent terms: is a spinal disease; is a osteochondrodysplasia
Child terms with annotated genes: spondyloepimetaphyseal dysplasia, Pakistani type (1); Schimke immuno-osseous dysplasia (1); hyposulfatemia with skeletal dysplasia (2); spondyloepimetaphyseal dysplasia with tracheal stenosis and ectodermal dysplasia (1); spondyloepimetaphyseal dysplasia, Missouri type (2); anauxetic dysplasia (1); Dyggve-Melchior-Clausen disease (4); metatropic dysplasia (2); spondylometaepiphyseal dysplasia, short limb-hand type (1); spondyloepimetaphyseal dysplasia with joint laxity (2)
